Cell type: Cytotoxic T cell, Vocal cord, Laryngeal Squamous Cell Carcinoma
Species: Homo sapiens
Database: CellMarker 2.0
Cell Ontology: CL:0000910
Papers: Cellular heterogeneity landscape in laryngeal squamous cell carcinoma. International journal of cancer 2020 (PMID 32638385)
Tissue: Vocal cord
Condition: Laryngeal Squamous Cell Carcinoma

Marker genes (3):
- GNLY (granulysin): experiment (PMID 32638385)
- GZMA (granzyme A): experiment (PMID 32638385)
- GZMB (granzyme B): experiment (PMID 32638385)
